Organism: Homo sapiens
Source: Harmonizome dataset Pathway Commons Protein-Protein Interactions
Set type: interacting protein
Association: protein-protein associations from low-throughput or high-throughput protein-protein interaction data
Measurement: association by data aggregation

Genes (1066):
AARS1, ABAT, ABCC6, ABCE1, ABCF1, ABI2, ACAA1, ACACA, ACAD9, ACAT1, ACLY, ACO2, ACOT13, ACP1, ACSM3, ACTA1, ACTB, ACTBL2, ACTC1, ACTG1, ACTN1, ACTN2, ACTN4, ACTR2, ACTR3,
ADAMTSL4, AFDN, AGFG1, AHNAK, AIMP2, AK2, AKR1C1, AKR7A2, ALDH18A1, ALDH1B1, ALDOA, ALDOC, ALYREF, ANKHD1, ANKRD17, ANP32A, ANP32B, ANXA1, ANXA2, AP2A1, AP2A2, AP2B1, AP2M1, AP2S1, AP3D1,
APEX1, APOBEC3C, APOE, APRT, ARAP1, ARCN1, ARF1, ARF5, ARF6, ARFGEF1, ARHGAP1, ARHGEF1, ARL2, ARPC2, ARPC3, ARPC4, ASB7, ASNS, ATAD3A, ATIC, ATP2A2, ATP2B1, ATP2B2, ATP2B3, ATP2B4,
ATP5F1A, ATP5F1B, ATP5F1C, ATP5ME, ATP5PO, ATP6V1A, ATP6V1B2, ATXN2L, AVEN, B2M, BAG2, BAG4, BAG6, BCAR1, BIRC6, BLVRB, BMP2K, BOLA2, BRME1, BROX, BUB3, BYSL, BZW1, BZW2, C1QBP,
CACNA1A, CACNA1B, CACNA1C, CACNA1D, CACNA1E, CACNA2D2, CACNA2D3, CACNB1, CACNB2, CACNB3, CACNB4, CACNG2, CACNG4, CACYBP, CAD, CALML5, CAND1, CAP1, CAPN1, CAPNS1, CAPRIN1, CAPZA1, CAPZB, CATSPER1, CATSPER2,
CATSPER3, CATSPER4, CATSPERB, CATSPERD, CATSPERG, CBL, CBX2, CBX3, CCAR1, CCDC85C, CCT2, CCT3, CCT4, CCT5, CCT6A, CCT7, CCT8, CD2AP, CDC73, CDH1, CDK1, CDK2, CDK5, CELF2, CEP43,
CFL1, CHCHD3, CHD4, CHMP2A, CHMP4B, CIRBP, CKAP4, CKAP5, CLIC1, CLIC2, CLIC5, CLNS1A, CLTA, CLTB, CLTC, CLTCL1, CNBP, CNDP2, CNGA1, CNGB1, CNN2, CNOT1, COASY, COL8A1, COMT,
COPA, COPB1, COPE, COPG1, CORO1B, CORO1C, CORO2B, CPNE1, CPSF6, CPSF7, CS, CSE1L, CSNK1A1, CSNK1A1L, CSNK2A1, CSNK2B, CTNNA1, CTNNB1, CTNND1, CTPS1, CTSD, CTSH, CTTN, CUL3, CYCS,
DAB2, DAG1, DAGLB, DARS1, DAZAP1, DBN1, DCPH1, DCPS, DCT, DDOST, DDX1, DDX17, DDX18, DDX21, DDX39B, DDX3X, DDX42, DDX46, DDX47, DDX5, DDX6, DECR1, DHX15, DHX16, DHX29,
DHX30, DHX9, DIAPH1, DIMT1, DIS3L2, DLD, DNAJB1, DNAJC5, DNAJC7, DNM1L, DNM2, DNMT1, DRG1, DSP, DTD1, DYNC1H1, EBNA1BP2, ECHS1, ECPAS, EDC4, EEF1A1, EEF1A2, EEF1B2, EEF1D, EEF1E1,
EEF1G, EEF2, EFTUD2, EIF2S1, EIF2S3, EIF3A, EIF3B, EIF3C, EIF3D, EIF3E, EIF3F, EIF3I, EIF3K, EIF3L, EIF4A1, EIF4A3, EIF4E, EIF4G1, EIF4G2, EIF4G3, EIF4H, EIF5, EIF5B, EIF6, ELAVL1,
EMD, EMG1, ENO1, EPB41, EPN1, EPRS1, EPS15, EPS15L1, ERLIN1, ERLIN2, ERP44, ESD, ESYT1, ESYT2, ETF1, ETFA, EZR, FARSB, FASN, FAU, FBL, FDFT1, FEN1, FERMT2, FERMT3,
FIS1, FKBP1A, FKBP1B, FKBP4, FLNA, FLNB, FLNC, FLOT1, FLOT2, FN1, FOCAD, FSCN1, FUBP1, FUBP3, FUCA1, FUS, FXR1, G3BP1, G6PD, GALE, GALK1, GANAB, GAPDH, GAR1, GARS1,
GART, GDI2, GINS3, GLRX3, GLUD1, GMPS, GNAI3, GNB1, GNB1L, GOLGA7, GOT1, GP1BB, GPI, GRB2, GSN, GSS, GSTK1, GSTO1, GSTP1, GTF2B, GTF3C4, GTPBP4, H1-4, H1-5, H2AC1,
H2AZ2, H2BC11, H2BC12, H2BC12L, H2BC13, H3-4, H4C6, HADHA, HADHB, HBA2, HBE1, HBG1, HBG2, HBZ, HDAC1, HDHD5, HEATR1, HEBP2, HIP1, HIP1R, HIVEP1, HK2, HMGA1, HMGB1, HMGB2,
HNRNPA0, HNRNPA1, HNRNPA2B1, HNRNPA3, HNRNPAB, HNRNPC, HNRNPD, HNRNPDL, HNRNPF, HNRNPH1, HNRNPH2, HNRNPH3, HNRNPK, HNRNPL, HNRNPM, HNRNPR, HNRNPU, HP1BP3, HSD17B10, HSP90AA1, HSP90AB1, HSP90B1, HSPA1B, HSPA5, HSPA8,
HSPA9, HSPB1, HSPD1, HSPE1, HSPG2, HSPH1, HTR3A, HTR3B, HTR3C, HTR3D, HUWE1, HYOU1, IARS1, IDH1, IDH2, IDI1, IGF2BP1, IGF2BP2, IGF2BP3, IGF2R, IGHG1, IKBIP, ILF2, ILF3, ILK,
IMMT, IMPDH2, INPP4B, INPPL1, IPO4, IPO5, IPO7, IQGAP1, ISOC1, IST1, ITGA4, ITGA5, ITGAV, ITGB1, ITPR1, ITPR2, ITPR3, ITSN2, JUP, KANK2, KANSL1, KARS1, KHDRBS1, KHSRP, KIDINS220,
KIF2C, KPNA2, KPNB1, KRT1, KRT10, KRT16, KRT18, KRT19, KRT2, KRT31, KRT5, KRT6A, KRT77, KRT8, KRT9, KYNU, LAP3, LARP1, LARS1, LASP1, LCP1, LDHA, LDHB, LETM2, LGALS1,
LGALS3BP, LMNA, LMNB1, LONP1, LPXN, LRBA, LRP1, LRPAP1, LRPPRC, LRRC59, LRRN2, LSM12, LSM3, LYPLA1, LYPLA2, MACF1, MACROD1, MACROH2A1, MAP4, MAPRE1, MARK2, MARS1, MATR3, MBNL1, MCM2,
MCM3, MCM4, MCM5, MCM6, MCM7, MCOLN1, MCOLN2, MCOLN3, MDH2, MDN1, MED14, MEMO1, MIF, MOGS, MORC1, MPP1, MRPL13, MRPL19, MRPL43, MRPS23, MRPS28, MRPS34, MRPS6, MRTO4, MSI2,
MSN, MTHFD1, MTREX, MYBBP1A, MYH10, MYH9, MYL12B, MYL4, MYL6, MYO18A, MYO6, NAA15, NAA38, NACA, NAPA, NAPG, NARS1, NAT10, NBEA, NCBP1, NDEL1, NDUFA2, NDUFA5, NDUFA9, NDUFS1,
NDUFS3, NDUFV2, NECAP2, NHERF1, NHP2, NIF3L1, NME1, NME2, NONO, NOP58, NPEPPS, NPM1, NQO1, NRAP, NSDHL, NSUN2, NTPCR, NUCLEOLIN, NUDC, NUDT21, NUMA1, NUP155, NUP188, NUP205, NUP210,
NUP214, NUP93, OLA1, OLFM3, OPA1, ORAI1, OTUB1, OXSR1, P2RX1, P4HB, PA2G4, PABPC1, PABPC4, PAFAH1B2, PAFAH1B3, PAICS, PARP1, PAWR, PCBP1, PCBP2, PCK2, PCM1, PCMT1, PCNA, PDAP1,
PDCD10, PDCD5, PDCD6, PDCD6IP, PDHA1, PDHB, PDIA3, PDIA4, PDIA6, PDLIM5, PELP1, PES1, PFAS, PFDN2, PFKL, PFKP, PFN1, PGAM2, PGAM5, PGK1, PGM2, PGM5, PHB1, PHB2, PHF5A,
PHGDH, PI4KA, PICALM, PIK3R2, PIN1, PIP5K1A, PIP5K1B, PIP5K1C, PITPNA, PKD1, PKLR, PKM, PLCB3, PLEC, PMVK, PNP, POLR1C, POLR2C, POMP, PPA1, PPIA, PPID, PPIH, PPIL1, PPP1CA,
PPP1CB, PPP1R2, PPP2CA, PPP2R1A, PPP2R2D, PPP2R3C, PPP5C, PPT1, PRDX1, PRDX2, PRDX3, PRDX6, PRKAR2A, PRKCA, PRKCB, PRKDC, PRKN, PRMT1, PRMT3, PRMT5, PRPF19, PRPF3, PRPF4, PRPF40A, PRPF8,
PRPS2, PRRC2C, PRRG2, PRXL2A, PSMA1, PSMA2, PSMA3, PSMA4, PSMA5, PSMA6, PSMA7, PSMB1, PSMB2, PSMB3, PSMB5, PSMB6, PSMC1, PSMC5, PSMC6, PSMD11, PSMD12, PSMD13, PSMD2, PSMD3, PSMD6,
PSMD9, PSME1, PSME3, PSMG1, PSMG2, PTBP1, PTGES3, PTK2, PTPN11, PTPN23, PUF60, PUM1, PUS1, PXN, PYCR1, PYCR2, PYGB, QARS, QKI, RAB10, RAB11B, RAB1A, RAB35, RAB5C, RAB7A,
RAC1, RAC2, RACK1, RAE1, RALY, RAN, RANBP1, RAP1B, RAP1GDS1, RAP2B, RAP2C, RARS1, RAVER1, RBBP4, RBM12, RBM14, RBM3, RBM4, RBMX, RCC1, RCC2, RFC4, RIT2, RNH1, RPA1,
RPA2, RPL10, RPL10A, RPL11, RPL12, RPL13, RPL13A, RPL14, RPL15, RPL17, RPL18, RPL18A, RPL19, RPL21, RPL22, RPL23, RPL23A, RPL24, RPL26, RPL27A, RPL28, RPL29, RPL3, RPL30, RPL31,
RPL35, RPL36, RPL38, RPL4, RPL5, RPL6, RPL7, RPL7A, RPL8, RPLP0, RPLP2, RPN1, RPS10, RPS11, RPS13, RPS14, RPS15, RPS15A, RPS16, RPS18, RPS19, RPS2, RPS20, RPS21, RPS23,
RPS24, RPS25, RPS26, RPS27, RPS28, RPS3, RPS3A, RPS4X, RPS5, RPS6, RPS7, RPS8, RPS9, RPSA, RSL1D1, RSU1, RTCB, RTRAF, RUVBL1, RUVBL2, RYR1, RYR2, RYR3, S100A13, S100A7,
S100A8, SAPCD2, SAR1A, SAR1B, SARS1, SART3, SCAF4, SCAP, SCFD1, SCRIB, SDCBP, SDHA, SDHAF2, SDHB, SEC22B, SEC23A, SEC23B, SEC24A, SEC24C, SEC31A, SEC61B, SEL1L3, SELE, SEPTIN11, SEPTIN2,
SEPTIN7, SEPTIN9, SERPINH1, SET, SF1, SF3A3, SF3B1, SF3B3, SFN, SFPQ, SHMT2, SIN3A, SIPA1, SIRT7, SLC16A5, SLC25A1, SLC25A5, SLC2A1, SLC3A2, SLIRP, SMAP2, SMARCA5, SMCHD1, SNAP23, SNAP29,
SND1, SNRNP200, SNRNP70, SNRPA, SNRPA1, SNRPB, SNRPD1, SNRPD2, SNRPD3, SNRPE, SNRPF, SNRPG, SNU13, SNX3, SORBS1, SORBS2, SPTAN1, SPTBN1, SRC, SRI, SRM, SRP14, SRP9, SRSF1, SRSF3,
SRSF6, SRSF9, SSB, SSBP1, SSRP1, SSU72, ST13, STAT5B, STIM1, STIP1, STK24, STMN1, STOM, STON2, STRAP, STX3, STX4, STXBP3, SUB1, SUMO2, SUPT5H, SVIL, SYK, SYNCRIP, SYNE1,
TAF15, TAGLN2, TALDO1, TANC1, TARDBP, TARS1, TBC1D15, TBCB, TCERG1, TCP1, TES, TFAM, TFRC, TGFB1I1, TGM2, THOC2, TIA1, TIAL1, TIMM44, TK1, TKT, TLN1, TLN2, TMED10, TMPO,
TMX1, TNPO1, TNPO2, TOGARAM1, TOMM34, TOP1, TOP2A, TPCN1, TPCN2, TPI1, TPM1, TPM3, TPR, TRAP1, TRAPPC3, TRDN, TRIM25, TRIM28, TRIP6, TRPA1, TRPC1, TRPC3, TRPC4, TRPC4AP, TRPC5,
TRPC6, TRPC7, TRPM1, TRPM2, TRPM3, TRPM6, TRPM7, TRPM8, TRPV1, TRPV2, TRPV3, TRPV4, TRPV5, TRPV6, TTC9C, TTLL12, TUBA1A, TUBA1B, TUBA1C, TUBA3C, TUBB, TUBB1, TUBB2A, TUBB3, TUBB4B,
TUBB6, TUFM, TVP23C, TXN, TXNL1, TYMS, U2AF1, U2AF2, UBA3, UBAP2L, UBC, UBD, UBE2L3, UBE2M, UBE2N, UBE2NL, UBFD1, UBL5, UBR1, UBR4, UCK2, UFC1, UGDH, UPF1, URM1,
USO1, USP15, USP39, UTP18, VAMP8, VAPA, VAPB, VARS1, VASP, VCAM1, VCP, VDAC1, VDAC2, VIM, VPS26A, VPS28, VPS35, VPS45, VTA1, WDR1, WDR36, WDTC1, XPO1, XPO5, XRCC5,
XRCC6, YARS1, YBX1, YBX3, YES1, YTHDF2, YWHAB, YWHAE, YWHAG, YWHAH, YWHAQ, YWHAZ, ZC3HAV1L, ZNFX1, ZW10, ZYX

Gene set: VCL
vinculin. Vinculin is a cytoskeletal protein associated with cell-cell and cell-matrix junctions, where it is thought to function as one of several interacting proteins involved in anchoring F-actin to the membrane. Defects in VCL are the cause of cardiomyopathy dilated type 1W. Dilated cardiomyopathy is a disorder characterized by ventricular dilation and impaired systolic function, resulting in congestive heart failure and arrhythmia. Multiple alternatively spliced transcript variants have been found for this gene, but the biological validity of some variants has not been determined. [provided by RefSeq, Jul 2008] (NCBI Entrez Gene Database, 7414)
Link: http://www.ncbi.nlm.nih.gov/gene/7414
